Organism: Caenorhabditis elegans
Source: WormEnrichr library Phenotypes WormBase 2018
Set type: genes associated with a phenotype

Genes (10):
- prx-11 (Peroxisomal biogenesis factor 11)
- prx-5 (TPR_REGION domain-containing protein)
- frh-1 (Frataxin, mitochondrial)
- daf-2 (Insulin-like receptor subunit beta;Protein kinase domain-containing protein;receptor protein-tyrosine kinase)
- phb-1 (Mitochondrial prohibitin complex protein 1)
- pxmp-4 (Peroxisomal membrane protein 4)
- pmk-1 (Mitogen-activated protein kinase pmk-1)
- prx-13 (Peroxisomal membrane protein PEX13)
- skpo-3 (peroxidase)
- phb-2 (Mitochondrial prohibitin complex protein 2)

Set: reduced levels of reactive oxygen species WBPhenotype:0002239
